# cardiac muscle tissue regeneration

Organism: Mus musculus
Source: Gene Ontology annotations
Aspect: biological process
Evidence codes: IDA direct assay; IMP mutant phenotype

The regrowth of cardiac muscle tissue to repair injured or damaged muscle fibers in the postnatal stage.

Genes annotated directly (4):
- Yap1 (yes-associated protein 1): involved in, IMP (happens during neonate stage; part of response to ischemia) PMID:23918388
- Gata4 (GATA binding protein 4): involved in, IDA (part of response to ischemia) PMID:25590961
- Erbb4 (erb-b2 receptor tyrosine kinase 4): involved in, IMP PMID:19632177
- Abcg2 (ATP binding cassette subfamily G member 2 (Junior blood group)): acts upstream of or within, IMP (occurs in cardiac muscle cell) PMID:32100368

Identifier: GO:0061026
Parent terms: is a tissue regeneration
